Organism: Homo sapiens
Source: Enrichr library CellMarker Augmented 2021
Set type: marker genes of a cell type
Resource: http://biocc.hrbmu.edu.cn/CellMarker/

Genes (98):
ACAP1 ARHGAP30 ARHGAP9 CCL4 CCR7 CD2 CD247 CD37 CD3D CD3E CD48 CD5 CD52 CD53 CD6 CD69 CD7 CD79B CEACAM21 CORO1A CTLA4 CXCR3 CXorf65 CYTIP DOK2
GPR174 GZMB GZMH GZMK GZMM HCST ICOS IGHV1OR15-1 IKZF1 IL10RA IL2RA IL2RB IL2RG IRF4 ITGAL ITGB7 JAK3 JAML LCK LSP1 LTA LTB MAP4K1 MYO1G NCR3
NKG7 P2RY10 PARVG PDCD1 PIK3R5 PRF1 PSTPIP1 PTPN7 PTPRCAP RASAL3 RHOH S1PR4 SASH3 SIRPG SIT1 SLAMF1 SLAMF6 SNX20 TAGAP TBC1D10C TBX21 TIGIT TMC8 TNFRSF4 TNFSF8
TRAC TRAT1 TRAV12-2 TRAV13-1 TRAV4 TRAV8-2 TRAV8-6 TRBC1 TRBC2 TRBV19 TRBV2 TRBV20-1 TRBV27 TRBV29-1 TRBV5-1 TRBV6-1 TRBV6-5 TRBV7-2 TRBV7-9 TRBV9 UBASH3A WAS ZAP70

Gene set: Follicular T cell:Undefined
